Organism: Homo sapiens
Source: miEAA, miRTarBase mature

microRNAs (32):
hsa-miR-1233-5p, hsa-miR-1253, hsa-miR-1343-5p, hsa-miR-4300, hsa-miR-4434, hsa-miR-4481, hsa-miR-4516, hsa-miR-4678, hsa-miR-4722-5p, hsa-miR-4723-5p, hsa-miR-4745-5p, hsa-miR-4749-3p, hsa-miR-4768-3p, hsa-miR-5197-3p, hsa-miR-548m, hsa-miR-5591-5p, hsa-miR-5698, hsa-miR-5703, hsa-miR-6081, hsa-miR-6090, hsa-miR-6165, hsa-miR-6726-5p, hsa-miR-6778-5p, hsa-miR-6788-5p, hsa-miR-6795-5p,
hsa-miR-6827-5p, hsa-miR-6870-5p, hsa-miR-6887-3p, hsa-miR-6887-5p, hsa-miR-7111-5p, hsa-miR-920, hsa-miR-939-5p

microRNA set: RPRM
